Organism: Bos taurus
Source: Gene Ontology annotations
Aspect: biological process
Evidence codes: IEA electronic annotation

Genes annotated directly (2):
- ARRB2 (arrestin beta 2): involved in, IEA
- FLOT1 (flotillin 1): involved in, IEA

GO term: positive regulation of synaptic transmission, dopaminergic
Any process that activates, maintains or increases the frequency, rate or extent of dopaminergic synaptic transmission, the process of communication from a neuron to another neuron across a synapse using the neurotransmitter dopamine.
Identifier: GO:0032226
Synonyms: up regulation of synaptic transmission, dopaminergic; up-regulation of synaptic transmission, dopaminergic; upregulation of synaptic transmission, dopaminergic
Parent terms: is a regulation of synaptic transmission, dopaminergic; is a positive regulation of synaptic transmission
Regulates: positively regulates synaptic transmission, dopaminergic
